# astrocyte-dopaminergic neuron signaling

Organism: Macaca mulatta
Source: Gene Ontology annotations
Aspect: biological process
Evidence codes: IEA electronic annotation

Cell-cell signaling that mediates the transfer of information from an astrocyte to a dopaminergic neuron.

Genes annotated directly (2):
- CTNNB1 (catenin beta 1): involved in, IEA
- WNT1 (Wnt family member 1): involved in, IEA

Identifier: GO:0036520
Synonyms: astrocyte-dopaminergic neuron cell signaling
Parent terms: is a glial cell-neuron signaling
